microRNA set: positive regulation of granulocyte colony-stimulating factor production (GO:0071657)
Species: Rattus norvegicus
Database: miEAA, GO Annotations indirect mature

microRNAs (1):
- rno-miR-31a-5p
